# BX-517 Analog (compound 7b)

Organism: Homo sapiens
Source: DSigDB
Evidence: kinase inhibitor profiling, MRC panel

Targets (42):
- BRSK2 (BR serine/threonine kinase 2): 13.0% of control activity at 0.10uM; 10.0% of control activity at 1.00uM
- BTK (Bruton tyrosine kinase): 9.0% of control activity at 10.00uM
- CDK2 (cyclin dependent kinase 2): 14.0% of control activity at 1.00uM; 6.0% of control activity at 10.00uM
- CHEK1 (checkpoint kinase 1): 4.0% of control activity at 1.00uM; 1.0% of control activity at 10.00uM
- CHEK2 (checkpoint kinase 2): -1.0% of control activity at 0.10uM; -5.0% of control activity at 1.00uM; 1.0% of control activity at 10.00uM
- DYRK1A (dual specificity tyrosine phosphorylation regulated kinase 1A): 11.0% of control activity at 1.00uM
- DYRK2 (dual specificity tyrosine phosphorylation regulated kinase 2): 2.0% of control activity at 1.00uM; 0.0% of control activity at 10.00uM
- DYRK3 (dual specificity tyrosine phosphorylation regulated kinase 3): 4.0% of control activity at 1.00uM; 1.0% of control activity at 10.00uM
- FGFR1 (fibroblast growth factor receptor 1): 2.0% of control activity at 1.00uM; 1.0% of control activity at 10.00uM
- FLT1 (fms related receptor tyrosine kinase 1): 7.0% of control activity at 0.10uM; 3.0% of control activity at 1.00uM; 1.0% of control activity at 10.00uM
- GSK3B (glycogen synthase kinase 3 beta): 11.0% of control activity at 0.10uM; 7.0% of control activity at 1.00uM; 3.0% of control activity at 10.00uM
- HIPK2 (homeodomain interacting protein kinase 2): 7.0% of control activity at 1.00uM; 1.0% of control activity at 10.00uM
- IGF1R (insulin like growth factor 1 receptor): 1.0% of control activity at 10.00uM
- IKBKE (inhibitor of nuclear factor kappa B kinase subunit epsilon): 12.0% of control activity at 1.00uM; 11.0% of control activity at 10.00uM
- INSRR (insulin receptor related receptor): 5.0% of control activity at 10.00uM
- LCK (LCK proto-oncogene, Src family tyrosine kinase): 10.0% of control activity at 1.00uM; 3.0% of control activity at 10.00uM
- MAP2K1 (mitogen-activated protein kinase kinase 1): 8.0% of control activity at 0.10uM; 1.0% of control activity at 1.00uM; 2.0% of control activity at 10.00uM
- MAPK15 (mitogen-activated protein kinase 15): 5.0% of control activity at 0.10uM; 2.0% of control activity at 1.00uM; 1.0% of control activity at 10.00uM
- MAPK3 (mitogen-activated protein kinase 3): 4.0% of control activity at 10.00uM
- MAPKAPK2 (MAPK activated protein kinase 2): 10.0% of control activity at 10.00uM
- MAPKAPK5 (MAPK activated protein kinase 5): 8.0% of control activity at 10.00uM
- MARK3 (microtubule affinity regulating kinase 3): 5.0% of control activity at 1.00uM; 3.0% of control activity at 10.00uM
- MELK (maternal embryonic leucine zipper kinase): 3.0% of control activity at 1.00uM; 0.0% of control activity at 10.00uM
- MYLK (myosin light chain kinase): 11.0% of control activity at 1.00uM; 1.0% of control activity at 10.00uM
- PAK5 (p21 (RAC1) activated kinase 5): 8.0% of control activity at 10.00uM
- PDK1 (pyruvate dehydrogenase kinase 1): 3.0% of control activity at 1.00uM; 0.0% of control activity at 10.00uM
- PHKA2 (phosphorylase kinase regulatory subunit alpha 2): 13.0% of control activity at 0.10uM; 1.0% of control activity at 1.00uM; 0.0% of control activity at 10.00uM
- PIM1 (Pim-1 proto-oncogene, serine/threonine kinase): 9.0% of control activity at 1.00uM; 2.0% of control activity at 10.00uM
- PIM2 (Pim-2 proto-oncogene, serine/threonine kinase): 8.0% of control activity at 10.00uM
- PIM3 (Pim-3 proto-oncogene, serine/threonine kinase): 9.0% of control activity at 1.00uM; 7.0% of control activity at 10.00uM
- PKN2 (protein kinase N2): 5.0% of control activity at 1.00uM; 6.0% of control activity at 10.00uM
- PRKAA2 (protein kinase AMP-activated catalytic subunit alpha 2): 5.0% of control activity at 0.10uM; 6.0% of control activity at 1.00uM; 4.0% of control activity at 10.00uM
- PRKD1 (protein kinase D1): 3.0% of control activity at 1.00uM; 3.0% of control activity at 10.00uM
- ROCK2 (Rho associated coiled-coil containing protein kinase 2): 7.0% of control activity at 10.00uM
- RPS6KA1 (ribosomal protein S6 kinase A1): 10.0% of control activity at 1.00uM; 5.0% of control activity at 10.00uM
- RPS6KB1 (ribosomal protein S6 kinase B1): 12.0% of control activity at 10.00uM
- SGK1 (serum/glucocorticoid regulated kinase 1): 6.0% of control activity at 10.00uM
- SRC (SRC proto-oncogene, non-receptor tyrosine kinase): 7.0% of control activity at 1.00uM; 1.0% of control activity at 10.00uM
- STK3 (serine/threonine kinase 3): 8.0% of control activity at 0.10uM; 2.0% of control activity at 1.00uM; 0.0% of control activity at 10.00uM
- SYK (spleen associated tyrosine kinase): 7.0% of control activity at 10.00uM
- TBK1 (TANK binding kinase 1): 7.0% of control activity at 1.00uM; 11.0% of control activity at 10.00uM
- YES1 (YES proto-oncogene 1, Src family tyrosine kinase): 8.0% of control activity at 1.00uM; 3.0% of control activity at 10.00uM
